# abnormal bending of left-right axis

Organism: Xenopus laevis
Source: Xenbase phenotype annotations

Any abnormal bending of the left-right axis.

Genes whose perturbation gives this phenotype (1):
- cnrip1.L (cannabinoid receptor interacting protein 1 L homeolog): morpholino injection PMID:25652037

Identifier: XPO:0103705
Synonyms: abnormally bending left-right axis
